regulation of development, heterochronic (GO:0040034)
Caenorhabditis elegans, WormEnrichr library GO Biological Process GeneRIF

Set type: genes linked to the term through PubMed papers that mention both

Genes (30):
dcap-2 nhr-23 lin-41 alg-1 ins-33 apl-1 hbl-1 tim-1 mir-84 dre-1 lin-46 tra-1 sel-7 acn-1 ain-1 mab-10 let-526 lin-29 daf-12 ced-3 let-7 sea-2 lin-14 ubr-1 nhr-25
lin-28 dcap-1 blmp-1 kin-20 lin-42
